Set: Tonsil-L1-Mast
Species: Homo sapiens
Database: Enrichr library Azimuth 2023
Set type: marker genes of a cell type
Resource: https://azimuth.hubmapconsortium.org/

Genes (9):
- ADCYAP1 (adenylate cyclase activating polypeptide 1)
- AL157895.1
- CALB2 (calbindin 2)
- CDK15 (cyclin dependent kinase 15)
- GCSAML (germinal center associated signaling and motility like)
- HDC (histidine decarboxylase)
- IL33R (interleukin 33 receptor)
- MLPH (melanophilin)
- TPSD1 (tryptase delta 1)
